# X-linked cardiac valvular dysplasia

Organism: Xenopus laevis
Source: Alliance of Genome Resources disease annotations
Evidence codes: IEA electronic annotation

A heart valve disease characterized by multivalvular dysplasia and regurgitation with more severe phenotypes in hemizygous males compared to heterozygous females that has material basis in mutation in the FLNA gene on chromosome Xq28.

Associated genes (2):
- flna.L (filamin A L homeolog): implicated via orthology, IEA based on FLNA (Hsa)
- flna.S (filamin A S homeolog): implicated via orthology, IEA based on FLNA (Hsa)

Identifier: DOID:0111765
Synonyms: congenital valvular heart disease; CVD1; CVDPX; Dystrophie valvulaire associee a FLNA; EDS 5; EDS5
Parent terms: is a X-linked monogenic disease; is a Ehlers-Danlos syndrome; is a congenital heart disease; is a Myxoma; is a mitral valve prolapse
